decreased food intake
Mus musculus (genes given as human orthologs), Harmonizome dataset MPO Gene-Phenotype Associations

reduction in the total number of calories/food amount taken in over time when compared to the normal state (Mammalian Phenotype Ontology, MP_0011940)

Link: http://www.informatics.jax.org/searches/Phat.cgi?id=MP:0011940
Set type: phenotype
Association: gene-phenotype associations from phenotyping studies of knockout mice
Measurement: association by various assays depending on phenotype

Genes (65):
ADIPOQ, AGRP, ARID5B, ATN1, CALCB, CAMKK2, CDKAL1, CHRM3, CIDEB, CISD2, CPT1C, CTF1, CXCL14, DLL1, DMBX1, DRD2, FADS2, FTO, GALP, GHSR, GLP1R, GPR39, HCN2, HNF4G, HRH1,
HTR2C, HTR6, KCNJ6, KRT6B, LEP, MAGEL2, MAPK8, MAPK8IP1, MC3R, MYH1, NEGR1, NMUR2, NPC1, NPY1R, NPY5R, NPY6RP, OXT, PDE10A, PHOSPHO1, PLIN2, PMCH, POMC, PPARG, PRCP, PRKAB1,
PRLHR, PTGER1, RAPGEF3, RCAN2, RMI1, SEMA3A, SLC16A1, SLC27A5, SLC30A7, SLC5A1, THRA, TRIB2, UBB, UCN2, VIPR2
